Transcription factor: Dmtf1 (cyclin D binding myb like transcription factor 1)
Species: Mus musculus
Database: TFLink, small- and large-scale evidence

Targets (9):
- Areg (amphiregulin)
- Ccnd2 (cyclin D2)
- Cdkn2a (cyclin dependent kinase inhibitor 2A)
- Egr1 (early growth response 1)
- Ets1 (Ets proto-oncogene 1, transcription factor)
- Ets2 (Ets proto-oncogene 2, transcription factor)
- Junb (jun B proto-oncogene, AP-1 transcription factor subunit)
- Thbs1 (thrombospondin 1)
- Trp53 (transformation related protein 53)
